# glycogen catabolic process

Organism: Homo sapiens
Source: Harmonizome dataset GO Biological Process Annotations 2023
Set type: biological process
Association: gene-biological process associations from curated gene annotations
Measurement: association by literature curation

The chemical reactions and pathways resulting in the breakdown of glycogen, a polydisperse, highly branched glucan composed of chains of D-glucose residues. (Gene Ontology, GO_0005980)

Genes (7):
- AGL (amylo-alpha-1,6-glucosidase and 4-alpha-glucanotransferase)
- GAA (alpha glucosidase)
- PYGB (glycogen phosphorylase B)
- PYGL (glycogen phosphorylase L)
- PYGM (glycogen phosphorylase, muscle associated)
- RB1CC1 (RB1 inducible coiled-coil 1)
- STBD1 (starch binding domain 1)

Link: http://amigo.geneontology.org/amigo/term/GO_0005980
